# HRPT-related hyperuricemia

Organism: Danio rerio
Source: Alliance of Genome Resources disease annotations
Evidence codes: IEA electronic annotation

A hyperuricemia characterized by excessive purine production often resulting in renal stones, uric acid nephropathy, and renal obstruction that has material basis in hemizygous mutation in the HPRT1 gene on chromosome Xq26.2-q26.3.

Associated genes (1):
- hprt1 (hypoxanthine phosphoribosyltransferase 1): implicated via orthology, IEA based on HPRT1 (Hsa)

Identifier: DOID:0112127
Synonyms: Gout, HPRT-Related; HPRT deficiency, grade I; HPRT-related hyperuricemia; hypoxanthine guanine phosphoribosyltransferase 1 deficiency, partial; hypoxanthine guanine phosphoribosyltransferase deficiency, grade I; hypoxanthine guanine phosphoribosyltransferase partial deficiency
Parent terms: is a X-linked recessive disease; is a gout; is a hyperuricemia
